Organism: Homo sapiens
Source: Harmonizome dataset Pathway Commons Protein-Protein Interactions
Set type: interacting protein
Association: protein-protein associations from low-throughput or high-throughput protein-protein interaction data
Measurement: association by data aggregation

Genes (42):
- AMY2A (amylase alpha 2A)
- APP (amyloid beta precursor protein)
- ARPC3 (actin related protein 2/3 complex subunit 3)
- CCDC90B (coiled-coil domain containing 90B)
- CCND1 (cyclin D1)
- CCND2 (cyclin D2)
- CCND3 (cyclin D3)
- CDK13 (cyclin dependent kinase 13)
- CDK4 (cyclin dependent kinase 4)
- CDK6 (cyclin dependent kinase 6)
- CDK8 (cyclin dependent kinase 8)
- CDKL3 (cyclin dependent kinase like 3)
- CDKN1A (cyclin dependent kinase inhibitor 1A)
- CDKN1B (cyclin dependent kinase inhibitor 1B)
- CDKN2A (cyclin dependent kinase inhibitor 2A)
- CDKN2C (cyclin dependent kinase inhibitor 2C)
- CDKN2D (cyclin dependent kinase inhibitor 2D)
- CEP126 (centrosomal protein 126)
- DCD (dermcidin)
- DMBT1 (deleted in malignant brain tumors 1)
- EEF1A1 (eukaryotic translation elongation factor 1 alpha 1)
- ELP1 (elongator acetyltransferase complex subunit 1)
- GAPDHS (glyceraldehyde-3-phosphate dehydrogenase, spermatogenic)
- HSP90AA1 (heat shock protein 90 alpha family class A member 1)
- HSP90AB1 (heat shock protein 90 alpha family class B member 1)
- ISL1 (ISL LIM homeobox 1)
- MAGEA11 (MAGE family member A11)
- MDM2 (MDM2 proto-oncogene)
- NRF1 (nuclear respiratory factor 1)
- PIAS2 (protein inhibitor of activated STAT 2)
- PIGR (polymeric immunoglobulin receptor)
- PYCR3 (pyrroline-5-carboxylate reductase 3)
- RNF20 (ring finger protein 20)
- RPL11 (ribosomal protein L11)
- RPL5 (ribosomal protein L5)
- RPS20 (ribosomal protein S20)
- TGFB1I1 (transforming growth factor beta 1 induced transcript 1)
- TRAP1 (TNF receptor associated protein 1)
- TUBA1C (tubulin alpha 1c)
- TUBB1 (tubulin beta 1 class VI)
- WDR33 (WD repeat domain 33)
- ZBTB17 (zinc finger and BTB domain containing 17)

Set: CDKN2B
cyclin-dependent kinase inhibitor 2B (p15, inhibits CDK4). This gene lies adjacent to the tumor suppressor gene CDKN2A in a region that is frequently mutated and deleted in a wide variety of tumors. This gene encodes a cyclin-dependent kinase inhibitor, which forms a complex with CDK4 or CDK6, and prevents the activation of the CDK kinases, thus the encoded protein functions as a cell growth regulator that controls cell cycle G1 progression. The expression of this gene was found to be dramatically induced by TGF beta, which suggested its role in the TGF beta induced growth inhibition. Two alternatively spliced transcript variants of this gene, which encode distinct proteins, have been reported. [provided by RefSeq, Jul 2008] (NCBI Entrez Gene Database, 1030)
Link: http://www.ncbi.nlm.nih.gov/gene/1030
